# regulation of peroxisome organization

Organism: Bos taurus
Source: Gene Ontology annotations
Aspect: biological process
Evidence codes: IEA electronic annotation

Any process that modulates the frequency, rate or extent of peroxisome organization.

Genes annotated directly (3):
- DNM1L (dynamin 1 like): involved in, IEA
- MAVS (mitochondrial antiviral signaling protein): involved in, IEA
- PJVK (pejvakin): involved in, IEA

Identifier: GO:1900063
Synonyms: regulation of peroxisome organisation
Parent terms: is a regulation of organelle organization
Regulates: regulates peroxisome organization
